Gene list: regulation of mechanosensory behavior (GO:1905790)
Species: Caenorhabditis elegans
Database: WormEnrichr library GO Biological Process AutoRIF
Set type: genes linked to the term through PubMed papers that mention both

Genes (9):
- avr-14 (Ig-like domain-containing protein;Neurotransmitter-gated ion-channel ligand-binding domain-containing protein)
- avr-15 (Ig-like domain-containing protein;Neurotransmitter-gated ion-channel transmembrane domain-containing protein)
- lig-4 (DNA ligase IV)
- lin-23 (F-box domain-containing protein;F-box/WD repeat-containing protein lin-23)
- mec-2 (Band 7 domain-containing protein;Mechanosensory protein 2)
- mec-3 (Mechanosensory protein 3)
- oct-1 (Organic cation transporter 1)
- unc-7 (Innexin;Innexin unc-7)
- unc-86 (Transcription factor unc-86)
